ZSCAN20 (zinc finger and SCAN domain containing 20)
Homo sapiens, ChEA3 tissue library, innate immunity

Content: genes co-expressed with the factor in samples of this tissue

Co-expressed genes (300):
PPP1R42, RP11-484D2.3, AC005189.6, RP11-529F4.1, TJP3, OR4D1, OR52V1P, SLC2A7, LRRC34P2, RP11-320J16.1, UGT2B10, CIR1P3, SEPTIN7P4, DUX4L32, RP11-402G3.6, RPL30P13, IGLV1-62, GHRHR, OR8G1, DUX4L47, OR2T34, CTA-292E10.7, RP11-460N20.3, RBPJP5, KRT43P,
RBPJP7, RP11-162A12.3, ZNF77, AC007283.4, HMGB3P1, PRPH2, RP1-102G20.4, SLC5A4, BANF1P2, RP1-228H13.2, SPDYE19P, NIFKP1, LSP1P1, KRTAP3-1, RP13-210D15.8, ETF1P1, RPL21P103, AC069154.4, TSHR, IL1RAPL2, AC074141.1, AL358852.1, NUPR2, HCRTR2, LGALS13,
GOLGA2P4, RP11-807C20.2, REG3G, MGAT2P2, AC007967.2, KRT6C, RP11-521D12.4, MGAT2P1, CYP4F9P, RGS21, RP11-502F1.2, DUTP1, RP3-418A9.3, HMGB1P48, ARL2BPP10, RHEBP3, RP1-182O16.2, RP11-263K19.8, TPRKBP2, NDUFA3P3, RP11-48O20.5, BOLA3P4, RPL23AP51, CTD-2206G10.2, PWWP2AP1,
RBM46, HMGN1P15, AL022344.2, RP11-4K3__A.3, NDUFB4P2, RP11-481K16.2, AC093063.2, RP11-265B8.5, ENPP7P14, GIMAP3P, ITPKA, CNN2P9, HMGB1P37, MAGEB3, RP11-408I18.9, RP11-122L4.2, CBX3P4, ZNF143, AC124914.3, SPHAR, NACAP2, FAM25BP, LA16C-13E4.3, RPSAP37, AC138645.2,
S100A11P1, KCNH7, MTCO1P51, UGT2B11, MROH3P, OR4A49P, RP11-286H14.4, RPL5P15, RPL23AP71, REXO1L12P, ACTP1, OTOG, AC069282.6, C9orf153, RP11-588L15.1, HNRNPCP8, POLRMTP1, KRT18P55, RP11-40C6.2, RPL23AP52, FAR2P4, RP11-457M11.6, PTMAP3, RP11-82O19.2, ZNF155,
RP11-94D20.1, TECTA, NUDT13, SERBP1P1, C19orf73, KRT8P33, CTD-2647E9.1, RP11-460N20.4, GOLGA6C, ATP6V1E2, RP4-764D2.1, ASS1P12, CATSPERQ, GRK1, HNRNPMP1, C1QTNF7, RCC2P4, RP11-296P7.4, ZNF346, DHX35, AC145141.1, AC118758.1, NAT9, TMEM253, RP11-27I1.4,
RP11-80I15.1, EEF1GP4, THAP12P7, ALOXE3, AC006026.1, PRAMEF1, CD200R1L, GAGE2E, AC133644.3, RP11-1029M24.1, RPS2P1, MUSTN1, RP11-378J18.10, AC007229.3, USP40, PLEKHA3P1, ENPP7P2, RP11-240B13.2, GJD4, MORC1, RP11-548H18.2, ZFP41, HUS1, MCM9, RP11-814E24.3,
RP11-187C18.3, RP11-949J7.8, INTS4, RP11-325E14.5, GS1-124K5.10, TMEM187, RP11-497H16.5, RP11-76H14.2, ZNF649, CTA-963H5.5, DEUP1, RP11-393I2.2, CHRNA9, BTBD10P1, ZNF93, RPSAP6, DYDC2, SFTA3, HSPA8P15, WFDC8, IST1, RP3-347M6.1, MARK2P8, HNRNPLP2, UBE2FP1,
CTD-2547E10.3, RPS15AP16, HNRNPA3P8, SLC25A6P2, RP11-77K12.5, GCNT7, VCF2, OR7E47P, REXO1L6P, CACNA2D3, RBM22P4, RP11-475E11.2, ZNF577, USP32P3, AC139085.2, AL355480.3, MTND5P14, TRIM68, CTD-2022H16.3, EFL1P1, THAP9, SCGB2B2, RP11-191A15.1, MYOZ3, FRG1DP,
BLTP3B, GUSBP9, RP11-335G20.7, RP11-453E17.3, VN1R81P, RPL35P1, HNRNPA1P42, HFM1, ALDOAP2, RP1-190J20.2, FERP1, SLFNL1, RP5-1041C10.3, RP11-597G23.1, LLFOS-48D6.2, AC090804.1, GOT2P3, LRRC41, C17orf100, UGT1A10, USP9YP4, UCN, TACO1, RP11-125H8.1, SLC44A4,
SLC5A1, MED17, CYP4A11, EPHA1, GNRH1, YBX1P4, RP11-203I2.2, SWT1, ANXA2P2, AC005517.3, RP11-192C21.1, SHCBP1L, ZNF230, JRK, RP11-368M16.3, PPIAP19, YWHAQP6, ANKRD30BP2, AL590235.1, AKR1B10, HNRNPA3P12, COG1, SDHAP1, TIGD7, MYNN,
PHF7, RPL7P6, AC010412.1, AC022405.1, TMEM260, ZNF812P, UEVLD, CTB-1048E9.7, RPL5P6, MIGA2, NANP, ZNF615, CELA2A, DHX8, RPL7P51, YWHAZP6, FBXO43, PIGH, CCNYL2, LRRC40, KRT18P59, RP11-256K7.1, CTD-2651B20.5, HNRNPA1P15, Z98941.1
